GO term: dCDP biosynthetic process
Species: Mus musculus
Database: Gene Ontology annotations
Description: The chemical reactions and pathways resulting in the formation of dCDP, deoxycytidine 5'-diphosphate.
Identifier: GO:0006240
Synonyms: dCDP anabolism; dCDP biosynthesis; dCDP formation; dCDP synthesis
Parent terms: is a deoxyribonucleoside diphosphate biosynthetic process; is a pyrimidine deoxyribonucleoside diphosphate biosynthetic process; is a pyrimidine deoxyribonucleotide biosynthetic process; is a dCDP metabolic process
Aspect: biological process
Evidence codes: ISO sequence orthology

Genes annotated directly (1):
- Cmpk1 (cytidine/uridine monophosphate kinase 1): involved in, ISO
